Organism: Sus scrofa
Source: Gene Ontology annotations
Aspect: cellular component
Evidence codes: IBA biological aspect of ancestor; IEA electronic annotation; ISS sequence or structural similarity

Genes annotated directly (2):
- ITGAV: part of, IEA
- ITGB6: part of, IBA; IEA; ISS

GO term: integrin alphav-beta6 complex
An integrin complex that comprises one alphav subunit and one beta6 subunit.
Identifier: GO:0034685
Synonyms: alphav-beta6 integrin complex
Parent terms: is a integrin complex
